Organism: Escherichia coli K-12
Source: Gene Ontology annotations
Aspect: molecular function
Evidence codes: IBA biological aspect of ancestor; IDA direct assay; IEA electronic annotation

Genes annotated directly (2):
- pykA: enables, IDA PMID:193572; IEA; IBA
- pykF: enables, IDA PMID:10751408; IDA PMID:4588693; IEA; IBA

GO term: pyruvate kinase activity
Catalysis of the reaction: ADP + H+ + phosphoenolpyruvate = ATP + pyruvate.
Identifier: GO:0004743
Parent terms: is a phosphotransferase activity, alcohol group as acceptor
